Transcription factor: ZNF790 (zinc finger protein 790)
Species: Homo sapiens
Database: ChEA3 tissue library, other lower GI
Content: genes co-expressed with the factor in samples of this tissue

Co-expressed genes (300):
METTL6, ZNF675, CTDSPL2, ZNF85, RP11-255H23.2, ZNF529, ZNF470, ZNF268, ZNF546, GTPBP10, ZNF429, ZNF595, ZNF43, CCDC148, ZNF493, RP11-313J2.1, SCAF11, PUS7L, ZNF100, KRABD5, ZNF772, ZNF37A, ZNF737, ZNF626, ZNF555,
ZNF44, ANGEL2, CCDC91, ZNF37BP, ZNF141, ZNF605, ZNF615, TPTE2P2, ZNF280D, ZNF708, ODF2L, GGNBP1, BDP1, TAF1B, ZNF420, SCAI, ZNF566, LRP2BP, ZFP30, SMC5, ZFP14, RP11-47I22.4, ALG10B, ZNF257, INO80D,
ZNF780A, CFAP69, REST, SP4, PACRGL, WFDC11, GPR137C, ZNF667, CH17-64J14.4, WRN, ZNF571, MTAP, ASB4, CRLF3, OSGEPL1, ZNF107, PFN1P2, ZNF891, ZNF721, CEP295, LECT2, LINS1, NPAP1, PDE6C, RP11-484L7.1,
FZD3, ZNF480, ZNF93, AC073052.1, KIF3A, NAA16, ZNF702P, EFCAB13, ARID4A, CBR4, PIAS2, PCDHB13, ZNF816, PHIP, ATRX, EIF4E, HOOK3, ZNF680, CTD-2245F17.3, ZNF559-ZNF177, ZNF264, CTD-2554C21.2, CAPS2, TRIM13, KANSL1L,
HTRA4, PRKAA2, ORC2, HYCC2, ZNF614, NSD3, ZNF292, WHAMMP2, LRIG2, ZNF254, PAWR, ZNF808, GCSAML, ATXN3, RFTN2, TPH2, RBBP8, WHAMMP3, CACNB4, FAM151B, SENP7, RAD50, KCNV1, MRE11, ZNF451,
ZNF431, MTBP, AC000367.1, UGGT2, PHF6, PTPN4, HDX, MRPL42, NEMF, ZNF519, RP11-522B15.6, DNAJB14, WDR89, PURA, ZNF549, AEBP2, ZNF678, BCLAF3, ZNF736, DYNAP, AGO3, CPN2, FBXO22, ATP5F1AP10, OTUD6B,
QTMAN, ICE2, MMS22L, ZNF699, NEK4, ZNF197, LRRC37A3, PGGT1B, DENND6A, E2F5, ARID4B, CIBAR1, CCP110, SPATA6, ZNF419, RNF180, ZNF136, AL596220.1, KLHL7, FANCM, RUFY2, RP11-1023L17.1, ZNF121, TYW5, MDM4,
ZNF441, ZNF548, G2E3, TAFA2, ZNF701, IGFL4, USP37, GLIPR1L2, RBM12B, TMC2, ZNF430, NAA15, ZPBP2, TRIM33, GPALPP1, TRNT1, TAF1A, DNTTIP2, ACSBG1, RP11-437B10.1, SUV39H2, TPRXL, STIL, BNIP3P26, RUFY3,
VNN3P, FSD2, CPSF2, APLF, LINC02898, NAPG, AP000866.1, ZSCAN12, CEP290, PCDHA10, KLF8, CDKL5, CREB1, ICA1L, SERPINA10, ABRAXAS1, CUL5, SLFN12, ZFYVE16, ZNF426, DPY19L1P1, TOGARAM1, ZDHHC15, THOC2, TEX9,
KIAA0586, ERV3-1, AC007000.10, ZNF709, ATAD5, NAA35, OR11A1, PPHLN1, BICD1, MCM8, S100PBP, ZNF195, GABPB1, ZNF28, RPS4XP5, PRDM5, PAPOLG, ZNF569, SMC6, ROCK1, GSTCD, STK3, DELEC1, ZNF812P, ZNF788P,
ZNF845, GIN1, ZNF682, ST8SIA5, RBM41, PIBF1, IFT81, TECRL, ZNF780B, AACSP1, ZNF286A, ZBED5, ANKRD26, EPB41L4A, TAS2R20, SREK1, ZNF347, LHFPL5, THAP6, MIGA1, BNIP3P40, SLC38A6, MLH3, ZNF260, TEX35,
FUT9, CEP83, ZNF594, RP11-474D14.2, ZNF564, METTL15, CHML, SPATA6L, FBXO25, CA5B, ZBTB37, MAK, GPLD1, U2SURP, TPTEP1, RP11-526A4.1, BMPR1B, CDH12P2, ERI1, SEPTIN14, STAM2, ZNF607, ZNF624, ZNF484, CDC40
